miR-411-5p.2
Mus musculus, TargetScan Mouse

Method: predicted from conserved seed matches in 3' UTRs; 8mer sites are usually the strongest, then 7mer-m8 and 7mer-A1

Predicted targets whose best site is 7mer-1a (35):
Gnptab, Ubap1, Vps35, Nr2c2, Hipk2, Galnt13, Eif3j1, Gm28635, Zfp664, Ctnnd1, Rfx7, Pcmt1, Ddah1, Fntb, Adnp, Surf4, Ric1, Stau1, Ugt8a, Lifr, Ptbp2, Lrrc8c, Svep1, Matr3, Ppp1r9a,
Itgb8, Rbmx, Acox1, Cux1, Rad51d, Zdhhc14, Prpf40a, Idh2, Zbtb16, Stx12

Predicted targets whose best site is 7mer-m8 (36):
Adgrl4, Akap5, Akap6, Arrdc3, Cachd1, Calml4, Camkk2, Celf1, Dynlt2b, Erich5, Fnip1, Foxp1, Hnrnph3, Loxl4, Lrp12, Ltn1, Maml3, Map3k1, Mfrp, Mphosph8, Onecut1, Pptc7, Psmb4, Rab21, Ranbp2,
Rps6ka3, Runx1t1, Sema3a, Shank2, Snx18, Sp1, Spry4, Tnrc6a, Ube2d1, Wnt7a, Yaf2

Predicted targets whose best site is 8mer (65):
Adamts3, Adcy7, Adpgk, Amd1, Amd2, Ankrd13c, Arih1, Baz1a, Clcn5, Cpd, Cpeb4, Cpne4, Dgkk, Diaph2, Dpt, Elfn1, Etnppl, Fam120c, Fam204a, Fblim1, Ganc, Gmps, Gnai3, Gpr165, Grm3,
Hadh, Hsd17b4, Iars2, Kcnb2, Kif21a, Kifap3, Kpna2, Lpp, Mbnl2, Mex3c, Mitd1, Mosmo, Mpeg1, Ncam1, Nfat5, Nfatc2ip, Nkain2, Npy6r, Pex5l, Pfn1, Prex1, Prpf39, Pxdc1, Rnf149, Sgcz,
Slco3a1, Sparc, Taok1, Tbr1, Tecpr2, Tgfbr2, Tmem167b, Tnrc6b, Tril, Usp25, Usp32, Wdr26, Zbtb34, Zc3h12b, Zdhhc3
